GO term: regulation of epithelial to mesenchymal transition
Species: Gallus gallus
Database: Gene Ontology annotations
Description: Any process that modulates the rate, frequency, or extent of epithelial to mesenchymal transition. Epithelial to mesenchymal transition where an epithelial cell loses apical/basolateral polarity, severs intercellular adhesive junctions, degrades basement membrane components and becomes a migratory mesenchymal cell.
Identifier: GO:0010717
Parent terms: is a regulation of cell differentiation
Regulates: regulates epithelial to mesenchymal transition
Child terms with annotated genes: positive regulation of epithelial to mesenchymal transition (29); negative regulation of epithelial to mesenchymal transition (23); regulation of cardiac epithelial to mesenchymal transition (5); regulation of neural crest formation (2)
Aspect: biological process
Evidence codes: IEA electronic annotation; ISS sequence or structural similarity

Genes annotated directly (5):
- CTNNB1 (catenin beta 1): involved in, IEA
- EPHA3 (EPH receptor A3): involved in, ISS
- GREM1 (gremlin 1, DAN family BMP antagonist): involved in, IEA
- MCRIP1 (MAPK regulated corepressor interacting protein 1): involved in, ISS
- QKI (QKI, KH domain containing RNA binding): involved in, IEA

Further genes annotated to more specific terms (50):
LDLRAD4, BCL9L, SOX9, DAB2, FOXA2, PTEN, SPRY2, ATVR1, WWTR1, A0A8V0X885, FOXA1, TGFB3, SPRED1, DAB2IP, TSPAN18, PPP2CA, DSG2, TBX20, TGFB2, CRB2, SFRP2, FBXO11, SFRP1, ZNF750, TGFBR2,
MTOR, ZNF703, LOXL2, BMP7, TWIST1, VASN, KDM1A, AXIN2, BMP2, FERMT2, USF3, NOG, EPHA4, ADIPOR1, RGCC, OVOL3, BMP4, NOTCH1, ALX1, COL1A1, OLFM1, TCF7L2, SPRY1, EMP2, SDCBP
